Disease: Germ cell neoplasia
Species: Homo sapiens
Database: DisGeNET, all sources
UMLS: C4021985
Class: Neoplastic Process

Score 0.1 to 0.3 (1):
RNF43

Score below 0.1, mostly text-mined (21):
SOX2, AR, AZF1, CDH1, MSH6, HMMR, HSD17B3, MDM2, MLH1, MRC1, PMS2, RPE65, CRIPTO, CRIPTO3, TP53, UVRAG, TP63, GDF3, CKAP4, GMNN, FZR1
